# H3-H4 histone complex chaperone activity

Organism: Drosophila melanogaster
Source: Gene Ontology annotations
Aspect: molecular function
Evidence codes: IBA biological aspect of ancestor; IGI genetic interaction

A histone chaperone that carries a H3-H4 histone complex.

Genes annotated directly (2):
- pal (paternal loss inducer): enables, IGI with Hira PMID:37943933
- Caf1-180 (Chromatin assembly factor 1, p180 subunit): enables, IBA

Identifier: GO:0000510
Synonyms: H3-H4 histone carrier activity
Parent terms: is a histone chaperone activity
